ESOPHAGEAL CANCER
Homo sapiens, Enrichr library GWAS Catalog 2025

Set type: genes mapped to variants associated with a trait
Resource: https://www.ebi.ac.uk/gwas

Genes (15):
BRAP CSNK1A1 RUNX1 ACAD10 ADH6 TBL1XR1 ALDH2 ANP32A RPL6 PLCE1 ADH1B UNC5CL HECTD4 PDE4D SEMA5B
